Phenotype: enhanced B cell migration
Species: Mus musculus
Database: Mouse Genome Informatics, Mammalian Phenotype annotations of single-gene genotypes
Description: enhanced ability of B cells to move within or between different tissues and organs of the body
Identifier: MP:0014471
Parent terms: is a abnormal B cell migration; is a enhanced leukocyte migration

Genes whose perturbation gives this phenotype (5):
- Arhgef6 (Rac/Cdc42 guanine nucleotide exchange factor 6): Arhgef6<tm1Kdf>/Arhgef6<tm1Kdf> PMID:18378701
- Igh-7 (immunoglobulin heavy chain 7 (heavy chain of IgE)): Igh-7<tm1Gach>/Igh-7<tm1Gach> PMID:18925577
- Inpp5d (inositol polyphosphate-5-phosphatase D): Inpp5d<tm1Rkh>/Inpp5d<tm1Rkh> PMID:10606629
- Pax5 (paired box 5): Pax5<tm1Mbu>/Pax5<tm1Mbu> PMID:17658281
- Rgs1 (regulator of G-protein signaling 1): Rgs1<tm1Jhk>/Rgs1<tm1Jhk> PMID:15199133
